Disease: Congenital myasthenic syndrome due to defective structural molecule at the neuromuscular junction
Species: Homo sapiens
Database: Orphanet rare diseases and associated genes
Identifier: ORPHA:719921
Parent terms: is a Presynaptic congenital myasthenic syndrome

Associated genes (1):
- DES (desmin): disease-causing germline mutation(s), PMID:37721175
